Organism: Escherichia coli K-12 MG1655
Source: iModulonDB, dataset modulome
Method: independent component analysis of an RNA expression compendium
Expression variance explained: 0.90%

Member genes:
- fhuA (b0150): ferrichrome outer membrane transporter/phage receptor [Inorganic ion transport and metabolism]
- fhuC (b0151): iron(III) hydroxamate ABC transporter ATP binding subunit [Inorganic ion transport and metabolism]
- fhuD (b0152): iron(III) hydroxamate ABC transporter periplasmic binding protein [Inorganic ion transport and metabolism]
- fhuB (b0153): iron(III) hydroxamate ABC transporter membrane subunit [Inorganic ion transport and metabolism]
- ybaN (b0468): conserved inner membrane protein YbaN [Function unknown]
- fes (b0585): enterochelin esterase [Inorganic ion transport and metabolism]
- fepC (b0588): ferric enterobactin ABC transporter ATP binding subunit [Inorganic ion transport and metabolism]
- fepG (b0589): ferric enterobactin ABC transporter membrane subunit FepG [Inorganic ion transport and metabolism]
- fepD (b0590): ferric enterobactin ABC transporter membrane subunit FebD [Inorganic ion transport and metabolism]
- entS (b0591): enterobactin exporter EntS [Amino acid transport and metabolism]
- fepB (b0592): ferric enterobactin ABC transporter periplasmic binding protein [Inorganic ion transport and metabolism]
- entC (b0593): isochorismate synthase EntC [Coenzyme transport and metabolism]
- ybiI (b0803): zinc finger domain-containing protein YbiI [Signal transduction mechanisms]
- ybiX (b0804): PKHD-type hydroxylase YbiX [Function unknown]
- efeO (b1018): ferrous iron transport system protein EfeO [Inorganic ion transport and metabolism]
- efeB (b1019): heme-containing peroxidase/deferrochelatase [Inorganic ion transport and metabolism]
- tonB (b1252): Ton complex subunit TonB [Intracellular trafficking, secretion, and vesicular transport]
- yncE (b1452): PQQ-like domain-containing protein YncE [Function unknown]
- ydhY (b1674): putative 4Fe-4S ferredoxin-type protein [Energy production and conversion]
- ydiE (b1705): PF10636 family protein YdiE [Inorganic ion transport and metabolism]
- mntP (b1821): Mn(2(+)) exporter [Inorganic ion transport and metabolism]
- ftnA (b1905): ferritin iron storage protein [Inorganic ion transport and metabolism]
- yojI (b2211): ABC transporter family protein/microcin J25 efflux protein [Inorganic ion transport and metabolism]
- nrdH (b2673): glutaredoxin-like protein [Post-translational modification, protein turnover,and chaperones]
- nrdI (b2674): dimanganese-tyrosyl radical cofactor maintenance flavodoxin NrdI [Nucleotide transport and metabolism]
- exbD (b3005): Ton complex subunit ExbD [Intracellular trafficking, secretion, and vesicular transport]
- exbB (b3006): Ton complex subunit ExbB [Intracellular trafficking, secretion, and vesicular transport]
- nfeF (b3070): NADPH-dependent ferric chelate reductase [Inorganic ion transport and metabolism]
- bfd (b3337): bacterioferritin-associated ferredoxin [Inorganic ion transport and metabolism]
- feoA (b3408): ferrous iron transport protein A [Inorganic ion transport and metabolism]
- feoB (b3409): Fe(2(+)) transporter FeoB [Inorganic ion transport and metabolism]
- feoC (b3410): ferrous iron transport protein FeoC [Transcription]
- sodA (b3908): superoxide dismutase (Mn) [Inorganic ion transport and metabolism]
- fecR (b4292): regulator for fec operon, periplasmic [Inorganic ion transport and metabolism]
- fecI (b4293): RNA polymerase sigma factor FecI [Transcription]
- fhuF (b4367): hydroxamate siderophore iron reductase [Function unknown]
- efeU (b4490): inactive ferrous iron permease EfeU, N-terminal fragment
- ybdZ (b4511): enterobactin biosynthesis protein YbdZ [Function unknown]

iModulon: Fur-2 iModulon
Regulator: Fur
Function: Iron sensing and uptake, enterobactin biosynthesis, iron-sulfur cluster activation, iron sequestration
Category: Metal Homeostasis
Overlap with the known regulon: precision 71%, recall 21%
